Organism: Homo sapiens
Source: ChEA3, Enrichr query co-occurrence library
Content: the 300 genes that most often appear with the factor in gene lists submitted for enrichment analysis

Co-occurring genes (298):
KLF4, TFAP2A, FOS, EGR1, MYC, BHLHE40, NCOA3, GATA3, CCND1, AURKB, PXDN, THBS1, JUN, DDR2, GATD3, DDIT4, KLF5, HOOK2, SOX9, SOX2, PTP4A3, DUSP6, IGFBP3, LRIG1, ID1,
ATF3, HOOK1, IER3, DSP, CYP1B1, REXO2, SFRP1, MAFB, CDKN1A, SGK1, CCN1, PRDM1, FZR1, NR2F2, TBX3, DKK1, GDF15, KRT18, MYB, IGFBP5, CELSR1, DUSP4, FOXA1, CAV1, GJA1,
CD9, NDRG1, SERPINB8, ID4, TINAGL1, KRT8, EPAS1, PHLDA1, LEF1, FGFR1, CCN2, TNS3, ID2, ELF3, BCL11A, ANXA1, BMP7, PRNP, CEBPB, KLF6, DUSP12, CHEK2, FST, EMP1, HEY1,
CLU, SDC4, HSPB1, STC2, PLK2, FOXC1, PMEPA1, NFIB, AHNAK, PMAIP1, ATP1B1, EFNB2, ETS1, MT2A, OSER1, GPRC5A, ID3, COL1A1, WNT5A, ADM, EGFR, EGR3, RUNX1, SLC2A3, RND3,
CDH15, FOSL1, ETV5, BAMBI, SLC7A5, JUP, ALDH1A3, KRT19, EPCAM, NR4A2, EPHA2, BTG2, RRM2, DUSP5, MSX2, SMAD3, TIMP3, KRT7, IGFBP2, PERP, SPRY2, FGFR2, SOX4, LPAR1, ETV4,
EPHA4, TPM1, SDC1, EFNA2, PCDHB16, ITGA6, FN1, CSTB, ETS2, FGFR3, SLC38A1, MAF, TNC, INHBB, AHR, SEMA3C, CADM1, SPARC, SHISA2, SMIM29, TXNIP, COBL, TRIB1, LRATD2, NAV2,
ZFP36L1, GADD45B, CXCL12, CD44, VSIG2, TACSTD2, CXXC1, TCF7L2, NFIA, GRHL2, NR3C1, PLPPR3, SERPINE2, SULF2, CRABP2, VCAN, VIM, JAG1, AQP3, ENC1, BCL6, HSPB8, DLEC1, PTGS2, F2RL1,
TOP2A, PRSS23, NR5A2, PFKFB3, TGFA, NFKBIA, DPYSL2, TGFBI, CLDN4, LGALS3, MYOF, SLC2A1, SPOCK1, ASS1, EFNA1, PLPP3, TGIF1, EFEMP1, KLF9, COL5A1, PITX2, PIK3R1, PPARG, IRF1, PSAT1,
SOCS2, TRPS1, RBM47, MLF2, ERBB3, TM4SF1, CEBPD, FANCA, SLIT2, ALCAM, SNAI2, IRS2, ARID5B, NUAK1, EFNA5, VEGFA, LAMC2, EGLN3, GATA6, LGALSL, KIT, RHOB, S100A10, LOXL2, ABCA1,
PRKCSH, FHL2, EGR2, ERRFI1, ESR1, GLI2, TPBG, MYBL2, GATA2, CXCR4, KCNMA1, ESRP1, MGLL, S100A6, PAX6, CITED2, PXMP2, BRCA1, STAT3, WNT7B, ANXA2, EOMES, SERPINE1, ITGB4, PCDH7,
SOX11, SIX1, MLPH, BTG1, BMP4, JUNB, HHAT, NOTCH1, CNTN1, NRP1, FBXO32, STAT1, PDGFA, CCND2, POLR1G, MYCN, FZD9, TWIST1, MEIS2, TGM2, FOSL2, ETV1, BMP2, RGS2, GSN,
CDK6, ZFP36, COL4A1, XBP1P1, TOB1, EMP2, CLDN1, HMOX1, LHX2, IFITM1, ZIC2, PREX1, EHF, RAB31, SLC7A11, CEMIP2, PBX1, NEDD9, IRX3, CDK1, MKI67, ADAMTS1, SOCS3

Transcription factor: TFAP2C (transcription factor AP-2 gamma)
